Organism: Drosophila melanogaster
Source: Gene Ontology annotations
Aspect: molecular function
Evidence codes: IEA electronic annotation

Genes annotated directly (1):
- snRNA:U6atac (small nuclear RNA U6atac): enables, IEA

GO term: U4atac snRNA binding
Binding to a U4atac small nuclear RNA (U4atac snRNA).
Identifier: GO:0030622
Parent terms: is a snRNA binding
